# PMC7517507-DAD2-12-e12108-s001.xlsx-2 AD MR SNPs-Unnamed 9 NR3C2

Organism: Homo sapiens
Source: Enrichr library Rummagene transcription factors
Set type: gene sets mined from supplementary tables of open-access papers
Resource: https://rummagene.com/

Genes (17):
ABCA7 APOE BIN1 CASS4 CD2AP CD33 CLU CR1 CR1L EPHA1 INPP5D MS4A6A MS4A6E PICALM SIGLEC6 SORL1 ZCWPW1

Study: PMC7517507
